# Oxidation of Branched-Chain Fatty Acids

Organism: Homo sapiens
Source: SMPDB, Enrichment Map gene sets

Genes (11):
ABCD1, ABCD2, ACSL1, ALDH2, CPT2, CRAT, HACL1, PEX13, PEX14, PHYH, SLC25A20

Identifier: SMP0000030
